microRNA set: Osbp2
Species: Mus musculus
Database: miEAA, miRTarBase mature

microRNAs (2):
mmu-miR-181a-5p, mmu-miR-541-5p
